Gene set: regulation of bile acid biosynthetic process
Species: Homo sapiens
Database: Harmonizome dataset GO Biological Process Annotations 2015
Description: Any process that modulates the frequency, rate or extent of the chemical reactions and pathways resulting in the formation of bile acids. (Gene Ontology, GO_0070857)
Link: http://amigo.geneontology.org/amigo/term/GO:0070857
Set type: biological process

Genes (7):
- CYP7A1 (cytochrome P450 family 7 subfamily A member 1)
- FGF19 (fibroblast growth factor 19)
- FGFR4 (fibroblast growth factor receptor 4)
- NR1D1 (nuclear receptor subfamily 1 group D member 1)
- NR1H4 (nuclear receptor subfamily 1 group H member 4)
- PROX1 (prospero homeobox 1)
- SIRT1 (sirtuin 1)
